Organism: Homo sapiens
Source: Probes & Drugs

Targets (11):
- NUAK1 (NUAK family kinase 1): inhibitor; biochemical pActivity 5.96
- PRKD2 (protein kinase D2): inhibitor; biochemical pActivity 6.02
- DCTPP1 (dCTP pyrophosphatase 1): inhibitor; biochemical pActivity 5.74
- MAPKAPK5 (MAPK activated protein kinase 5): inhibitor
- PHKG2 (phosphorylase kinase catalytic subunit gamma 2): inhibitor; biochemical pActivity 5.96
- MAPK6 (mitogen-activated protein kinase 6): inhibitor; biochemical pActivity 5.88
- MAPK14 (mitogen-activated protein kinase 14): inhibitor; biochemical pActivity 5.88
- NTRK1 (neurotrophic receptor tyrosine kinase 1): inhibitor; biochemical pActivity 5.82
- MAPKAPK2 (MAPK activated protein kinase 2): inhibitor; biochemical pActivity 7.54
- RPS6KA3 (ribosomal protein S6 kinase A3): biochemical pActivity 5.75
- PIM3 (Pim-3 proto-oncogene, serine/threonine kinase): inhibitor

Compound: BI00614644
